Organism: Homo sapiens
Source: miEAA, NPInter precursor

microRNAs (2):
hsa-mir-6807, hsa-mir-150

microRNA set: U3
